Organism: Homo sapiens
Source: Harmonizome dataset DISEASES Text-mining Gene-Disease Association Evidence Scores
Set type: disease
Association: gene-disease associations from automated text-mining of biomedical literature
Measurement: association by text-mining

Genes (187):
TPPP, COQ2, SNCA, ATXN3, DBH, PCLAF, SNCB, SNCG, TH, IGKV1-17, CBS, MAPT, BEAN1, CALB1, LRRK2, STRN, TPH1, ATG4C, SNCAIP, RGS14, TAC1, TWNK, DRD2, C9orf72, CDK13,
SMUG1, PDYN, CRYAB, HDAC6, FXYD3, RAB29, AVP, PSPC1, NDUFB11, YWHAQ, GRN, SEPTIN8, SLC1A4, FBXO7, FMR1, MBP, NEDD8, ABCA8, SQSTM1, REN, GCH1, ATXN2, RABEP1, DDC, MAP2,
SHC2, RNF19A, MT3, CHAT, SGSH, SLC17A6, CHMP2B, GLUD2, NEFH, TCTA, GLUD1, NBR1, MAP1B, ATP13A2, SUDS3, NUP62, GPAA1, SLC18A2, FTL, FTH1, SND1, MIR148B, PSMD9, TGOLN2, MMRN1,
GDNF, SLC18A3, POLG, HCRT, ACHE, GHRH, SEPTIN7, SST, PACRG, ATXN1, TMEM106B, PRNP, SEPTIN6, PORCN, CYP2D6, PDSS2, PRKCG, MAOB, CTBS, PPP2R2B, BCS1L, CDK5, GAD2, MAP4, GLG1,
PSMD4, HTT, GYPE, ADRA1B, PARK7, GBA1, SLC6A6, ADH7, PENK, RARG, BSN, FUS, TBP, HSPA4, MDK, VPS35, SLC1A1, BDNF, RAB3A, CYP2D7, SPG11, UBQLN1, PLEKHG4, PPP1R1B, MIR96,
PAF1, IGF1, MLC1, MYRF, PLD2, HRH3, GFAP, PRKN, SIAH1, DST, FRY, SEPTIN4, ADH1A, FANCB, MTSS1, CACNA1A, INS, FRS2, APTX, COMT, CHGB, SYP, OMD, NPY, SCAI,
TRH, REXO1L1P, BBOX1, PVALB, FXN, RBFOX3, ATN1, SBDS, FXYD1, FOSB, CYLD, GRK2, SEPTIN5, TARDBP, MCF2, HTN3, WNT10A, DECR1, CALCA, NEFM, DCTN1, TTPA, PANK2, ADAMTS2, SHMT1,
UBA52, ATXN7, CAPN2, CSF2RA, SETD1A, SLC6A4, NPS, SACS, GRIN2B, VIM, PTER, PTPRC

Gene set: multiple system atrophy
OMIM mapping confirmed by DO. [LS]. (Human Disease Ontology, DOID_4752)
